Organism: Homo sapiens
Source: PathWhiz, Enrichment Map gene sets

Genes (9):
ALDH1A1, ALDH3A1, CYP2A6, CYP2B6, CYP2C19, CYP2C8, CYP2C9, CYP3A4, GSTM1

Pathway: Cyclophosphamide Metabolism Pathway
Identifier: PW000580
